ABalaapaapa
Caenorhabditis elegans, Alliance of Genome Resources curated wild-type expression

embryonic cell

Identifier: WBbt:0006401
Parent terms: is a apoptotic cell; is a embryonic cell

Genes expressed here (2):
- elt-6 (Transcription factor elt-6): (Nematoda Life Stage, in situ reporter) PMID:11532911
- egl-18 (Putative transcription factor egl-18): (Nematoda Life Stage, in situ reporter) PMID:11532911
